Compound: PD182305
Species: Homo sapiens
Database: Probes & Drugs

Targets (4):
- OPRK1 (opioid receptor kappa 1): cellular pActivity 6.66
- OPRM1 (opioid receptor mu 1): cellular pActivity 7.43
- OPRD1 (opioid receptor delta 1): cellular pActivity 6.74
- OPRL1 (opioid related nociceptin receptor 1): cellular pActivity 7.85
